# glomerulonephritis

Organism: Mus musculus (genes given as human orthologs)
Source: Harmonizome dataset MPO Gene-Phenotype Associations
Set type: phenotype
Association: gene-phenotype associations from phenotyping studies of knockout mice
Measurement: association by various assays depending on phenotype

A nephritis that causes inflammation of the glomeruli located_in kidney. (Human Disease Ontology, DOID_2921)

Genes (81):
- ABCA1 (ATP binding cassette subfamily A member 1)
- ANK1 (ankyrin 1)
- APCS (amyloid P component, serum)
- ASH1L (ASH1 like histone lysine methyltransferase)
- BCL2L11 (BCL2 like 11)
- C1GALT1 (core 1 synthase, glycoprotein-N-acetylgalactosamine 3-beta-galactosyltransferase 1)
- C1QA (complement C1q A chain)
- C3 (complement C3)
- C4A (complement C4A (Chido/Rodgers blood group))
- CCR1 (C-C motif chemokine receptor 1)
- CD1D (CD1d molecule)
- CD72 (CD72 molecule)
- CDKN1A (cyclin dependent kinase inhibitor 1A)
- CEBPB (CCAAT enhancer binding protein beta)
- CFH (complement factor H)
- COL4A3 (collagen type IV alpha 3 chain)
- CORO1A (coronin 1A)
- DNASE1 (deoxyribonuclease 1)
- DTX1 (deltex E3 ubiquitin ligase 1)
- E2F2 (E2F transcription factor 2)
- ESR1 (estrogen receptor 1)
- F2RL1 (F2R like trypsin receptor 1)
- FAS (Fas cell surface death receptor)
- FASLG (Fas ligand)
- FCGR2B (Fc gamma receptor IIb)
- GADD45A (growth arrest and DNA damage inducible alpha)
- GADD45B (growth arrest and DNA damage inducible beta)
- GLIS2 (GLIS family zinc finger 2)
- GNB1L (G protein subunit beta 1 like)
- GPX7 (glutathione peroxidase 7)
- GSTK1 (glutathione S-transferase kappa 1)
- HMOX1 (heme oxygenase 1)
- HR (HR lysine demethylase and nuclear receptor corepressor)
- IFNG (interferon gamma)
- IKZF3 (IKAROS family zinc finger 3)
- IL12RB2 (interleukin 12 receptor subunit beta 2)
- LAMB2 (laminin subunit beta 2)
- LAT (linker for activation of T cells)
- LYN (LYN proto-oncogene, Src family tyrosine kinase)
- MAN2A1 (mannosidase alpha class 2A member 1)
- MARK2 (microtubule affinity regulating kinase 2)
- MET (MET proto-oncogene, receptor tyrosine kinase)
- MGAT2 (alpha-1,6-mannosyl-glycoprotein 2-beta-N-acetylglucosaminyltransferase)
- MTA2 (metastasis associated 1 family member 2)
- MTUS1 (microtubule associated scaffold protein 1)
- NFE2L2 (NFE2 like bZIP transcription factor 2)
- PDCD1 (programmed cell death 1)
- PGM3 (phosphoglucomutase 3)
- PIK3C2A (phosphatidylinositol-4-phosphate 3-kinase catalytic subunit type 2 alpha)
- PKN1 (protein kinase N1)
- PLCG2 (phospholipase C gamma 2)
- POLB (DNA polymerase beta)
- PRKCD (protein kinase C delta)
- PTPN22 (protein tyrosine phosphatase non-receptor type 22)
- PTPRC (protein tyrosine phosphatase receptor type C)
- RASGRP1 (RAS guanyl releasing protein 1)
- RASSF5 (Ras association domain family member 5)
- RC3H1 (ring finger and CCCH-type domains 1)
- RELB (RELB proto-oncogene, NF-kB subunit)
- RO60 (Ro60, Y RNA binding protein)
- RPL22 (ribosomal protein L22)
- SCARF1 (scavenger receptor class F member 1)
- SERPINE1 (serpin family E member 1)
- SIAE (sialic acid acetylesterase)
- SIRT1 (sirtuin 1)
- SOCS1 (suppressor of cytokine signaling 1)
- SPTA1 (spectrin alpha, erythrocytic 1)
- SPTB (spectrin beta, erythrocytic)
- SYK (spleen associated tyrosine kinase)
- TANK (TRAF family member associated NFKB activator)
- TLR8 (toll like receptor 8)
- TNFRSF13B (TNF receptor superfamily member 13B)
- TNIP1 (TNFAIP3 interacting protein 1)
- TNS2 (tensin 2)
- TOP3B (DNA topoisomerase III beta)
- TRAF3IP2 (TRAF3 interacting protein 2)
- TREX1 (three prime repair exonuclease 1)
- TUSC2 (tumor suppressor 2, mitochondrial calcium regulator)
- UNC93B1 (unc-93B1 regulator of TLR signaling)
- WAS (WASP actin nucleation promoting factor)
- WT1 (WT1 transcription factor)

Link: http://www.informatics.jax.org/searches/Phat.cgi?id=MP:0002743
